amino acid metabolishm and transport (M154.0)
Homo sapiens, Blood transcription modules (Li and others, 2014)

Genes (33):
- ACMSD (aminocarboxymuconate semialdehyde decarboxylase)
- ACSM2A (acyl-CoA synthetase medium chain family member 2A)
- ACSM2A /// ACSM2B
- ACSM2A /// ACSM2B /// LOC100291873
- ACSM5 (acyl-CoA synthetase medium chain family member 5)
- AGMAT (agmatinase (putative))
- AGXT2 (alanine--glyoxylate aminotransferase 2)
- BBOX1 (gamma-butyrobetaine hydroxylase 1)
- BHMT (betaine--homocysteine S-methyltransferase)
- BHMT2 (betaine--homocysteine S-methyltransferase 2)
- CCDC198 (coiled-coil domain containing 198)
- CLTRN (collectrin, amino acid transport regulator)
- DMGDH (dimethylglycine dehydrogenase)
- DPYS (dihydropyrimidinase)
- FXYD2 (FXYD domain containing ion transport regulator 2)
- GAL3ST1 (galactose-3-O-sulfotransferase 1)
- GBA3 (glucosylceramidase beta 3 (gene/pseudogene))
- GLYAT (glycine-N-acyltransferase)
- LOC100130232
- LOC100422737
- NAT8 (N-acetyltransferase 8 (putative))
- NAT8 /// NAT8B
- NR1H4 (nuclear receptor subfamily 1 group H member 4)
- PDZK1 (PDZ domain containing 1)
- RBP5 (retinol binding protein 5)
- SLC17A1 (solute carrier family 17 member 1)
- SLC17A3 (solute carrier family 17 member 3)
- SLC22A2 (solute carrier family 22 member 2)
- SLC3A1 (solute carrier family 3 member 1)
- SLC6A12 (solute carrier family 6 member 12)
- SLC6A13 (solute carrier family 6 member 13)
- SLC7A9 (solute carrier family 7 member 9)
- SLCO4C1 (solute carrier organic anion transporter family member 4C1)
